Disease: Bosch-Boonstra-Schaaf optic atrophy syndrome
Species: Homo sapiens
Database: Alliance of Genome Resources disease annotations
Description: A syndrome characterized by delayed development, moderate intellectual disability, and optic atrophy that has material basis in heterozygous mutation in the NR2F1 gene on chromosome 5q15.
Identifier: DOID:0112226
Synonyms: BBSOAS; NR2F1-RELATED CONDITION; NR2F1-RELATED DISORDERS; optic atrophy-intellectual disability syndrome
Parent terms: is a autosomal dominant disease; is a syndromic intellectual disability; is a syndrome; is a Hereditary Optic Atrophies; is a Developmental Disabilities
Evidence codes: IAGP association of genotype and phenotype; IEA electronic annotation

Associated genes (1):
- NR2F1 (nuclear receptor subfamily 2 group F member 1): implicated via orthology, IEA based on Nr2f1 (Mmu) | implicated, IAGP
